Organism: Homo sapiens
Source: Harmonizome dataset HMDB Metabolites of Enzymes
Set type: metabolite
Association: protein-metabolite associations by manual literature curation
Measurement: association by literature curation

Genes (34):
- CETP (cholesteryl ester transfer protein)
- PNPLA4 (patatin like domain 4, phospholipase and triacylglycerol lipase)
- CES1 (carboxylesterase 1)
- MOGAT3 (monoacylglycerol O-acyltransferase 3)
- APOB (apolipoprotein B)
- MGLL (monoglyceride lipase)
- LIPA (lipase A, lysosomal acid type)
- DGAT1 (diacylglycerol O-acyltransferase 1)
- MOGAT1 (monoacylglycerol O-acyltransferase 1)
- DGAT2 (diacylglycerol O-acyltransferase 2)
- MTTP (microsomal triglyceride transfer protein)
- APOC3 (apolipoprotein C3)
- LIPC (lipase C, hepatic type)
- PNPLA3 (patatin like domain 3, 1-acylglycerol-3-phosphate O-acyltransferase)
- CEL (carboxyl ester lipase)
- APOA5 (apolipoprotein A5)
- CPT1B (carnitine palmitoyltransferase 1B)
- LIPF (lipase F, gastric type)
- APOA4 (apolipoprotein A4)
- CPT2 (carnitine palmitoyltransferase 2)
- SLC27A1 (solute carrier family 27 member 1)
- LIPG (lipase G, endothelial type)
- MOGAT2 (monoacylglycerol O-acyltransferase 2)
- APOA1 (apolipoprotein A1)
- LIPE (lipase E, hormone sensitive type)
- APOE (apolipoprotein E)
- CD36 (CD36 molecule (CD36 blood group))
- CPT1A (carnitine palmitoyltransferase 1A)
- LPL (lipoprotein lipase)
- P4HB (prolyl 4-hydroxylase subunit beta)
- PLB1 (phospholipase B1)
- PNLIPRP1 (pancreatic lipase related protein 1)
- PNLIP (pancreatic lipase)
- PNLIPRP2 (pancreatic lipase related protein 2 (gene/pseudogene))

Gene set: TG(20:2n6/22:5(4Z,7Z,10Z,13Z,16Z)/22:6(4Z,7Z,10Z,13Z,16Z,19Z))
Link: http://www.hmdb.ca/metabolites/HMDB53561
